# DNA endonuclease activity, producing 5'-phosphomonoesters

Organism: Escherichia coli K-12
Source: Gene Ontology annotations
Aspect: molecular function
Evidence codes: IDA direct assay

Catalysis of the hydrolysis of ester linkages within deoxyribonucleic acids by creating internal breaks to yield 5'-phosphomonoesters.

Genes annotated directly (2):
- endA (DNA-specific endonuclease I): enables, IDA PMID:14463751
- rpnA (recombination-promoting nuclease RpnA): enables, IDA PMID:28096446

Further genes annotated to more specific terms (5):
- ygdG (flap endonuclease)
- nfi (endonuclease V)
- nfo (endonuclease IV)
- hsdR (type I restriction enzyme EcoKI endonuclease subunit)
- cas1 (multifunctional nuclease Cas1)

Identifier: GO:0016888
Synonyms: endodeoxyribonuclease activity, producing 5' phosphomonoesters; endodeoxyribonuclease activity, producing 5'-phosphomonoesters
Parent terms: is a DNA endonuclease activity; is a hydrolase activity, acting on ester bonds
Child terms with annotated genes: deoxyribonuclease I activity (1); deoxyribonuclease IV (phage-T4-induced) activity (1); type I site-specific deoxyribonuclease activity (1); 5'-flap endonuclease activity (2); deoxyribonuclease V activity (1)
